Disease: pituitary apoplexy
Species: Homo sapiens
Database: Rat Genome Database disease ontology annotations
Description: The sudden loss of blood supply to the PITUITARY GLAND, leading to tissue NECROSIS and loss of function (PANHYPOPITUITARISM). The most common cause is hemorrhage or INFARCTION of a PITUITARY ADENOMA. It can also result from acute hemorrhage into SELLA TURCICA due to HEAD TRAUMA; INTRACRANIAL HYPERTENSION; or other acute effects of central nervous system hemorrhage. Clinical signs include severe HEADACHE; HYPOTENSION; bilateral visual disturbances; UNCONSCIOUSNESS; and COMA.
Identifier: DOID:1129
Parent terms: is a pituitary infarct; is a Intracranial Hemorrhages
Evidence codes: EXP inferred from experiment

Genes annotated directly (1):
- CRH (corticotropin releasing hormone): EXP from CTD PMID:12699433
